Organism: Mus musculus
Source: Alliance of Genome Resources curated wild-type expression (part 2 of 3)
Aspect: anatomical structure
Further genes annotated only to more specific terms: 833

Genes expressed here, continued:
- Inha: (TS04, RT-PCR) PMID:1330789
- Inhba: (TS06, RT-PCR) PMID:17071781; (TS04, RT-PCR) PMID:17071781
- Inhbb (inhibin beta-B): (TS06, RT-PCR) PMID:17071781; (TS04, RT-PCR) PMID:1330789
- Insr: (TS04, RT-PCR) PMID:1317321; (TS04, RT-PCR) PMID:21681845; 1 more
- Insrr: (TS04, RT-PCR) PMID:21681845
- Ints1: (TS04, RT-PCR) PMID:17544522
- Ints12: (TS04, RT-PCR) PMID:20412781; (TS05, RT-PCR) PMID:20412781
- Ipo11: (TS04, RT-PCR)
- Iqgap1: (TS05, RT-PCR) PMID:14516655
- Iqgap2: (TS05, RT-PCR) PMID:14516655
- Irf1: (TS04, RT-PCR) PMID:20412781; (TS05, RT-PCR) PMID:20412781
- Irf3: (TS04, RT-PCR) PMID:20412781; (TS05, RT-PCR) PMID:20412781
- Irf6: (TS04, RT-PCR) PMID:20412781; (TS05, RT-PCR) PMID:20412781
- Irs1 (insulin receptor substrate 1): (TS04, RT-PCR) PMID:9508089
- Isca1: (TS04, RT-PCR)
- Isl2: (TS04, RT-PCR) PMID:20412781; (TS05, RT-PCR) PMID:20412781
- Isyna1: (TS04, RT-PCR) PMID:16930510
- Itga2b: (TS04, RT-PCR) PMID:9291578
- Itga3: (TS04, RT-PCR) PMID:8722691; (TS05, RT-PCR) PMID:8722691
- Itga6: (TS05, RT-PCR) PMID:8722691; (TS04, RT-PCR) PMID:8722691
- Itga7: (TS05, RT-PCR) PMID:18083014
- Itgav: (TS04, RT-PCR) PMID:33927296
- Itgb1: (TS04, northern) PMID:9359872; (TS05, RT-PCR) PMID:8722691; 1 more
- Itgb3: (TS04, RT-PCR) PMID:33927296
- Iws1: (TS04, RT-PCR) PMID:30846735
- Jade1: (TS04, RT-PCR) PMID:20412781; (TS05, RT-PCR) PMID:20412781
- Jag1: (TS04, RT-PCR) PMID:15465494
- Jag2: (TS04, RT-PCR) PMID:15465494
- Jakmip2: (TS04, RT-PCR) PMID:30026265
- Jarid2: (TS05, RT-PCR) PMID:20412781; (TS04, RT-PCR) PMID:32507875; 1 more
- Jmjd4: (TS04, RT-PCR) PMID:20412781; (TS05, RT-PCR) PMID:20412781
- Jmjd6: (TS04, RT-PCR) PMID:20412781; (TS05, RT-PCR) PMID:20412781
- Jrk: (TS05, RT-PCR) PMID:20412781; (TS04, RT-PCR) PMID:20412781
- Jun: (TS05, RT-PCR) PMID:20412781; (TS04, RT-PCR) PMID:20412781
- Junb: (TS05, RT-PCR) PMID:20412781; (TS04, RT-PCR) PMID:20412781
- Kat2a (K(lysine) acetyltransferase 2A): (TS04, RT-PCR) PMID:20412781; (TS05, RT-PCR) PMID:20412781
- Kat2b: (TS04, RT-PCR) PMID:20412781; (TS04, RT-PCR) PMID:18241125; 1 more
- Kat6b: (TS04, RT-PCR) PMID:20412781; (TS05, RT-PCR) PMID:20412781
- Kat7: (TS04, RT-PCR) PMID:20412781; (TS05, RT-PCR) PMID:20412781
- Kbtbd3: (TS05, RT-PCR) PMID:20412781
- Kcmf1: (TS05, RT-PCR) PMID:20412781; (TS04, RT-PCR) PMID:20412781
- Kcnh2: (TS04, western) PMID:14668215; (TS04, RT-PCR) PMID:14668215
- Kcnk10: (TS04, RT-PCR) PMID:22419831
- Kcnk2: (TS04, RT-PCR) PMID:22419831
- Kcnk3 (potassium channel, subfamily K, member 3): (TS04, RT-PCR) PMID:22419831
- Kcnk4: (TS04, RT-PCR) PMID:22419831
- Kcnk9: (TS04, RT-PCR) PMID:22419831
- Kcnn3 (potassium intermediate/small conductance calcium-activated channel, subfamily N, member 3): (TS04, western) PMID:22416006; (TS04, RT-PCR) PMID:22416006
- Kdg4: (TS04, RT-PCR) PMID:32987154
- Kdm3b: (TS05, RT-PCR) PMID:20412781; (TS04, RT-PCR) PMID:20412781
- Kdm4a: (TS04, RT-PCR) PMID:20412781; (TS04, RT-PCR) PMID:19696013; 1 more
- Kdm4b: (TS05, RT-PCR) PMID:20412781; (TS04, RT-PCR) PMID:20412781; 1 more
- Kdm4c: (TS04, RT-PCR) PMID:20412781; (TS04, RT-PCR) PMID:19696013; 1 more
- Kdm5a: (TS05, RT-PCR) PMID:20412781; (TS04, RT-PCR) PMID:20412781
- Kdm5b: (TS05, RT-PCR) PMID:20412781; (TS04, RT-PCR) PMID:20412781
- Kdm5c (lysine demethylase 5C): (TS05, RT-PCR) PMID:20412781; (TS04, RT-PCR) PMID:20412781
- Kdm5d: (TS05, RT-PCR) PMID:20412781; (TS04, RT-PCR) PMID:20412781
- Kdm6a: (TS05, RT-PCR) PMID:20412781; (TS04, RT-PCR) PMID:20412781
- Kdm8: (TS04, RT-PCR) PMID:20412781; (TS05, RT-PCR) PMID:20412781
- Kdr: (TS04, RT-PCR) PMID:21160191
- Khdc1a: (TS06, RT-PCR) PMID:20668163; (TS04, western) PMID:20668163; 1 more
- Khdc1b: (TS06, RT-PCR) PMID:20668163
- Khdrbs1: (TS04, western) PMID:18321792
- Kif3a (kinesin family member 3A): (TS04, RT-PCR) PMID:21909995
- Kif3b: (TS04, RT-PCR) PMID:21909995
- Kit: (TS04, RT-PCR) PMID:8499630
- Klf10: (TS04, RT-PCR) PMID:20412781; (TS05, RT-PCR) PMID:20412781
- Klf11: (TS04, RT-PCR) PMID:20412781; (TS05, RT-PCR) PMID:20412781
- Klf12: (TS05, RT-PCR) PMID:20412781
- Klf13: (TS04, RT-PCR) PMID:20412781; (TS05, RT-PCR) PMID:20412781
- Klf15: (TS05, RT-PCR) PMID:20412781; (TS04, RT-PCR) PMID:20412781
- Klf16: (TS04, RT-PCR) PMID:20412781; (TS05, RT-PCR) PMID:20412781
- Klf17: (TS04, RT-PCR) PMID:20412781
- Klf2 (Kruppel-like transcription factor 2 (lung)): (TS04, RT-PCR) PMID:20412781; (TS05, RT-PCR) PMID:20412781
- Klf3: (TS04, RT-PCR) PMID:20412781; (TS05, RT-PCR) PMID:20412781
- Klf4: (TS04, RT-PCR) PMID:30026265; (TS04, RT-PCR) PMID:20412781; 3 more
- Klf5: (TS04, RT-PCR) PMID:18983969; (TS04, RT-PCR) PMID:20412781; 1 more
- Klf6: (TS05, RT-PCR) PMID:20412781; (TS04, RT-PCR) PMID:20412781
- Klf7: (TS04, RT-PCR) PMID:20412781; (TS05, RT-PCR) PMID:20412781
- Klf8: (TS04, RT-PCR) PMID:20412781; (TS05, RT-PCR) PMID:20412781
- Klf9: (TS05, RT-PCR) PMID:20412781; (TS04, RT-PCR) PMID:20412781
- Klhl26: (TS04, RT-PCR) PMID:20412781; (TS05, RT-PCR) PMID:20412781
- Klhl42: (TS04, RT-PCR) PMID:20412781; (TS05, RT-PCR) PMID:20412781
- Klk1b21: (TS04, RT-PCR) PMID:10456837
- Krabd3: (TS05, RT-PCR) PMID:20412781; (TS04, RT-PCR) PMID:20412781
- Krt18: (TS04, RT-PCR) PMID:16998848
- Krt8: (TS04, RT-PCR) PMID:17242206; (TS04, RT-PCR) PMID:16998848
- Lactb: (TS04, RT-PCR) PMID:32987154
- Lama1: (TS04, RT-PCR) PMID:8722691; (TS05, RT-PCR) PMID:8722691; 1 more
- Lamb1 (laminin B1): (TS05, northern) PMID:8722691; (TS04, RT-PCR) PMID:8722691; 1 more
- Lamc1: (TS05, northern) PMID:8722691; (TS04, RT-PCR) PMID:8722691; 1 more
- Lasp1: (TS04, RT-PCR) PMID:20412781; (TS05, RT-PCR) PMID:20412781
- Lats1: (TS04, RT-PCR) PMID:19289085
- Lats2: (TS04, RT-PCR) PMID:19289085
- Lcor: (TS05, RT-PCR) PMID:20412781; (TS04, RT-PCR) PMID:20412781
- Lcorl: (TS05, RT-PCR) PMID:20412781; (TS04, RT-PCR) PMID:20412781
- Ldb1: (TS05, RT-PCR) PMID:20412781; (TS04, RT-PCR) PMID:20412781
- Ldhc: (TS04, immunohistochemistry) PMID:16582413
- Ldlr: (TS04, RT-PCR) PMID:18351675
- Lef1: (TS05, RT-PCR) PMID:20412781
- Leng9: (TS05, RT-PCR) PMID:20412781; (TS04, RT-PCR) PMID:20412781
- Lif: (TS04, RT-PCR) PMID:8843390
- Lifr: (TS04, RT-PCR) PMID:8843390; (TS04, RT-PCR) PMID:7743917
- Limd1: (TS04, RT-PCR) PMID:20412781; (TS05, RT-PCR) PMID:20412781
- Limk1: (TS05, RT-PCR) PMID:20412781; (TS04, RT-PCR) PMID:20412781
- Limk2: (TS04, RT-PCR) PMID:20412781; (TS05, RT-PCR) PMID:20412781
- Lims1: (TS04, western) PMID:15798193; (TS05, RT-PCR) PMID:20412781; 2 more
- Lims2: (TS04, RT-PCR) PMID:20412781; (TS05, RT-PCR) PMID:20412781
- Lin28a: (TS04, RT-PCR) PMID:19022741
- Lin28b: (TS04, RT-PCR) PMID:30026265
- Lmnb2: (TS04, RT-PCR) PMID:16998848
- Lmo1 (LIM domain only 1): (TS04, RT-PCR) PMID:20412781; (TS05, RT-PCR) PMID:20412781
- Lmo4: (TS04, RT-PCR) PMID:20412781; (TS05, RT-PCR) PMID:20412781
- Lpar4: (TS04, RT-PCR) PMID:30026265
- Lpar6: (TS04, RT-PCR) PMID:27869233
- Lpp: (TS05, RT-PCR) PMID:20412781; (TS04, RT-PCR) PMID:20412781
- Lrfn3: (TS06, northern) PMID:16828986
- Lrfn4: (TS06, northern) PMID:16828986
- Lrp5: (TS04, RT-PCR) PMID:18351675
- Lrp6: (TS04, RT-PCR) PMID:18351675
- Lsr: (TS04, RT-PCR) PMID:20412781; (TS04, RT-PCR) PMID:16930510; 1 more
- Ltf: (TS05, RT-PCR) PMID:15919778; (TS04, RT-PCR) PMID:15919778; 1 more
- Ltv1: (TS04, RT-PCR) PMID:7545925
- Lztr1: (TS04, RT-PCR) PMID:20412781; (TS05, RT-PCR) PMID:20412781
- Mael: (TS05, RT-PCR) PMID:20412781; (TS04, RT-PCR) PMID:20412781
- Mafg: (TS04, RT-PCR) PMID:20412781; (TS05, RT-PCR) PMID:20412781
- Mafk: (TS05, RT-PCR) PMID:20412781; (TS04, RT-PCR) PMID:20412781
- Magea2: (TS05, RT-PCR) PMID:9933564
- Magea5: (TS05, RT-PCR) PMID:9933564
- Map2k1: (TS04, RT-PCR) PMID:15305288
- Map2k2: (TS04, RT-PCR) PMID:15305288
- Map2k3: (TS04, RT-PCR) PMID:17214902
- Map2k4: (TS04, RT-PCR) PMID:17214902
- Map2k5: (TS04, RT-PCR) PMID:15305288
- Map2k6: (TS04, RT-PCR) PMID:17214902
- Map3k3: (TS04, RT-PCR) PMID:17214902
- Mapk1: (TS04, RT-PCR) PMID:15305288
- Mapk10: (TS04, RT-PCR) PMID:15474087
- Mapk14: (TS04, RT-PCR) PMID:17214902
- Mapk3: (TS04, RT-PCR) PMID:15305288
- Mapk8: (TS04, RT-PCR) PMID:15474087
- Mapk8ip1: (TS04, RT-PCR) PMID:11390367
- Mapk9: (TS04, RT-PCR) PMID:15474087
- Marchf7: (TS05, RT-PCR) PMID:15919778; (TS04, RT-PCR) PMID:15919778
- Marf1: (TS04, RT-PCR) PMID:23090997; (TS04, western) PMID:23090997
- Mark2: (TS04, RT-PCR) PMID:16123238
- Matr3: (TS04, RT-PCR) PMID:27869233
- Max: (TS04, RT-PCR) PMID:20412781; (TS05, RT-PCR) PMID:20412781
- Mbd1: (TS04, RT-PCR) PMID:20412781; (TS05, RT-PCR) PMID:20412781
- Mbd3: (TS05, RT-PCR) PMID:17708683
- Mbl2: (TS04, RT-PCR) PMID:33927296
- Mbnl1: (TS04, RT-PCR) PMID:20412781; (TS05, RT-PCR) PMID:20412781
- Mbnl2: (TS05, RT-PCR) PMID:20412781; (TS04, RT-PCR) PMID:20412781
- Mbnl3: (TS04, RT-PCR) PMID:20412781; (TS05, RT-PCR) PMID:20412781
- Mbtd1: (TS04, RT-PCR) PMID:15237213
- Mcm10: (TS04, RT-PCR) PMID:21693137
- Mcm7: (TS04, RT-PCR) PMID:37669129
- Mdm2: (TS04, western) PMID:18923161
- Mecp2: (TS04, RT-PCR) PMID:32507875
- Med1: (TS04, RT-PCR) PMID:22982455
- Med20: (TS04, RT-PCR) PMID:30571656
- Mef2a: (TS04, RT-PCR) PMID:20412781
- Mef2d: (TS04, RT-PCR) PMID:20412781; (TS05, RT-PCR) PMID:20412781
- Meg3: (TS04, RT-PCR) PMID:12682775
- Meis1: (TS04, RT-PCR) PMID:20412781; (TS05, RT-PCR) PMID:20412781
- Meis2: (TS05, RT-PCR) PMID:20412781
- Melk: (TS04, RT-PCR) PMID:9136115
- Mertk: (TS04, RT-PCR) PMID:7784083
- Mest: (TS04, RT-PCR) PMID:9601990
- Mfn1: (TS04, western) PMID:36167966; (TS04, immunohistochemistry) PMID:36167966; 1 more
- Mfn2: (TS04, immunohistochemistry) PMID:36167966; (TS04, western) PMID:16083859; 2 more
- Mga: (TS05, RT-PCR) PMID:20412781; (TS04, RT-PCR) PMID:20412781
- Mgat1: (TS04, RT-PCR) PMID:9363433
- Mier2: (TS04, RT-PCR) PMID:20412781; (TS05, RT-PCR) PMID:20412781
- Mir125a: (TS05, RT-PCR) PMID:18347971; (TS05, RT-PCR) PMID:18729214
- Mir125b-1: (TS05, RT-PCR) PMID:18347971
- Mir125b-2: (TS05, RT-PCR) PMID:18347971
- Mir135a-1: (TS04, RT-PCR) PMID:22132158
- Mir135a-2: (TS04, RT-PCR) PMID:22132158
- Mir145a: (TS04, RT-PCR) PMID:22203953
- Mir151: (TS04, RT-PCR) PMID:23571754
- Mir155: (TS04, RT-PCR) PMID:32507875
- Mir16-1: (TS04, RT-PCR) PMID:22203953
- Mir16-2: (TS04, RT-PCR) PMID:22203953
- Mir196b: (TS04, RT-PCR) PMID:22203953
- Mir1a-1: (TS04, RT-PCR) PMID:23571754
- Mir1a-2: (TS04, RT-PCR) PMID:23571754
- Mir295: (TS05, RT-PCR) PMID:18729214
- Mir370 (microRNA 370): (TS04, RT-PCR) PMID:23399934
- Mir374b: (TS04, RT-PCR) PMID:24899465
- Mir421: (TS04, RT-PCR) PMID:24899465
- Mir721: (TS05, RT-PCR) PMID:18729214
- Mirc5: (TS04, RT-PCR) PMID:21844366
- Mkrn1: (TS04, RT-PCR) PMID:20412781; (TS05, RT-PCR) PMID:20412781
- Mkrn2: (TS05, RT-PCR) PMID:20412781; (TS04, RT-PCR) PMID:20412781
- Mllt10 (myeloid/lymphoid or mixed-lineage leukemia; translocated to, 10): (TS04, RT-PCR) PMID:20412781; (TS05, RT-PCR) PMID:20412781
- Mllt11: (TS04, RT-PCR) PMID:16964442
- Mllt6: (TS04, RT-PCR) PMID:20412781; (TS05, RT-PCR) PMID:20412781
- Mlx (MAX-like protein X): (TS04, RT-PCR) PMID:20412781; (TS05, RT-PCR) PMID:20412781
- Mmp9: (TS04, RT-PCR) PMID:7743917
- Mmrn1 (multimerin 1): (TS04, RT-PCR) PMID:14996434
- Mmrn2: (TS04, RT-PCR) PMID:14996434
- Mnt: (TS04, RT-PCR) PMID:20412781; (TS05, RT-PCR) PMID:20412781
- Mob4: (TS04, RT-PCR) PMID:7545925
- Mpdz: (TS04, RT-PCR) PMID:29155075
- Mpg (N-methylpurine-DNA glycosylase): (TS04, RT-PCR) PMID:7589805
- Mrpl1: (TS04, RT-PCR) PMID:32987154
- Mrpl10: (TS04, RT-PCR) PMID:32987154
- Mrpl11: (TS04, RT-PCR) PMID:32987154
- Mrpl12: (TS04, RT-PCR) PMID:32987154
- Mrpl13: (TS04, RT-PCR) PMID:32987154
- Mrpl14 (mitochondrial ribosomal protein L14): (TS04, RT-PCR) PMID:32987154
- Mrpl15: (TS04, RT-PCR) PMID:32987154
- Mrpl16: (TS04, RT-PCR) PMID:32987154
- Mrpl17: (TS04, RT-PCR); (TS04, RT-PCR) PMID:37940010; 2 more
- Mrpl18: (TS04, RT-PCR) PMID:32987154
- Mrpl19: (TS04, RT-PCR) PMID:32987154
- Mrpl2: (TS04, RT-PCR) PMID:32987154
- Mrpl21: (TS04, RT-PCR) PMID:32987154
- Mrpl22: (TS04, RT-PCR) PMID:32376682; (TS04, RT-PCR); 1 more
- Mrpl23: (TS04, RT-PCR) PMID:32987154
- Mrpl24: (TS04, RT-PCR) PMID:32987154
- Mrpl27: (TS04, RT-PCR) PMID:32987154
- Mrpl28 (mitochondrial ribosomal protein L28): (TS04, RT-PCR) PMID:32987154
- Mrpl3: (TS04, RT-PCR) PMID:32987154; (TS04, RT-PCR); 1 more
- Mrpl30: (TS04, RT-PCR) PMID:32987154
- Mrpl32: (TS04, RT-PCR) PMID:32987154
- Mrpl33: (TS04, RT-PCR) PMID:32987154
- Mrpl34: (TS04, RT-PCR) PMID:32987154
- Mrpl35: (TS04, RT-PCR) PMID:32987154
- Mrpl36: (TS04, RT-PCR) PMID:32987154
- Mrpl37: (TS04, RT-PCR) PMID:32987154
- Mrpl38: (TS04, RT-PCR) PMID:32987154
- Mrpl39: (TS04, RT-PCR) PMID:32987154
- Mrpl4: (TS04, RT-PCR) PMID:32987154
- Mrpl40 (mitochondrial ribosomal protein L40): (TS04, RT-PCR) PMID:32987154
- Mrpl41: (TS04, RT-PCR) PMID:32987154
- Mrpl42: (TS04, RT-PCR) PMID:32987154
- Mrpl43: (TS04, RT-PCR) PMID:32987154
- Mrpl44: (TS04, RT-PCR); (TS04, RT-PCR) PMID:32376682; 1 more
- Mrpl45: (TS04, RT-PCR) PMID:32987154
- Mrpl46: (TS04, RT-PCR) PMID:32987154
- Mrpl47: (TS04, RT-PCR) PMID:32987154
- Mrpl48: (TS04, RT-PCR) PMID:32987154
- Mrpl49: (TS04, RT-PCR) PMID:32987154
- Mrpl50 (mitochondrial ribosomal protein L50): (TS04, RT-PCR) PMID:32987154
- Mrpl51: (TS04, RT-PCR) PMID:32987154
- Mrpl52 (mitochondrial ribosomal protein L52): (TS04, RT-PCR) PMID:32987154
- Mrpl53: (TS04, RT-PCR) PMID:32987154
- Mrpl54: (TS04, RT-PCR) PMID:32987154
- Mrpl55: (TS04, RT-PCR) PMID:32987154
- Mrpl57: (TS04, RT-PCR) PMID:32987154
- Mrpl58: (TS04, RT-PCR) PMID:32987154
- Mrpl9: (TS04, RT-PCR) PMID:32987154
- Mrps10: (TS04, RT-PCR) PMID:32987154
- Mrps11: (TS04, RT-PCR) PMID:32987154
- Mrps12: (TS04, RT-PCR) PMID:32987154
- Mrps14: (TS04, RT-PCR) PMID:32987154
- Mrps15: (TS04, RT-PCR) PMID:32987154
- Mrps16: (TS04, RT-PCR) PMID:32987154
- Mrps17: (TS04, RT-PCR) PMID:32987154
- Mrps18a: (TS04, RT-PCR) PMID:32987154
- Mrps18b: (TS04, RT-PCR) PMID:32987154
- Mrps18c: (TS04, RT-PCR); (TS04, RT-PCR) PMID:32376682; 1 more
- Mrps2: (TS04, RT-PCR) PMID:32987154
- Mrps21: (TS04, RT-PCR) PMID:32987154
- Mrps22: (TS04, RT-PCR); (TS04, RT-PCR) PMID:32376682; 1 more
- Mrps23: (TS04, RT-PCR) PMID:32987154
- Mrps24: (TS04, RT-PCR) PMID:32987154
- Mrps25: (TS04, RT-PCR) PMID:32987154; (TS04, RT-PCR)
- Mrps26: (TS04, RT-PCR) PMID:32987154
- Mrps28: (TS04, RT-PCR) PMID:32987154
- Mrps30: (TS04, RT-PCR) PMID:32987154
- Mrps31 (mitochondrial ribosomal protein S31): (TS04, RT-PCR) PMID:32987154
- Mrps33: (TS04, RT-PCR) PMID:32987154
- Mrps34: (TS04, RT-PCR) PMID:32987154
- Mrps35: (TS04, RT-PCR) PMID:32987154
- Mrps5: (TS04, RT-PCR) PMID:32987154
- Mrps6: (TS04, RT-PCR) PMID:32987154
- Mrps7: (TS04, RT-PCR) PMID:32987154
- Mrps9: (TS04, RT-PCR) PMID:32987154
- Mrtfa: (TS05, RT-PCR) PMID:20412781; (TS04, RT-PCR) PMID:20412781
- Msh3: (TS04, RT-PCR) PMID:16964442
- Msh6: (TS05, RT-PCR) PMID:20412781; (TS04, RT-PCR) PMID:20412781
- Msr1: (TS04, RT-PCR) PMID:33927296
- mt-Nd2: (TS04, RT-PCR) PMID:36167966; (TS04, RT-PCR) PMID:15895466
- mt-Nd6: (TS04, RT-PCR) PMID:15895466
- Mt1 (metallothionein 1): (TS04, RT-PCR) PMID:8824913; (TS04, northern) PMID:8824913
- Mta1: (TS04, RT-PCR) PMID:20720167; (TS04, western) PMID:20720167
- Mta2 (metastasis-associated gene family, member 2): (TS05, RT-PCR) PMID:20412781; (TS04, RT-PCR) PMID:20720167; 2 more
- Mta3 (metastasis associated 3): (TS04, RT-PCR) PMID:20720167; (TS04, RT-PCR) PMID:20412781; 2 more
- Mterf3: (TS05, RT-PCR) PMID:20412781; (TS04, RT-PCR) PMID:20412781
- Mtf1: (TS04, RT-PCR) PMID:20412781; (TS05, RT-PCR) PMID:20412781
- Mtf2: (TS04, RT-PCR) PMID:20412781; (TS05, RT-PCR) PMID:20412781
- Mtor: (TS04, western) PMID:33052068
- Mtpap: (TS04, RT-PCR)
- Mxd1: (TS04, RT-PCR) PMID:20412781; (TS05, RT-PCR) PMID:20412781
- Mxd3 (Max dimerization protein 3): (TS04, RT-PCR) PMID:20412781; (TS05, RT-PCR) PMID:20412781
- Mxd4: (TS05, RT-PCR) PMID:20412781; (TS04, RT-PCR) PMID:20412781
- Myb: (TS04, RT-PCR) PMID:8499630
- Mybl1 (Myb proto-oncogene like 1): (TS04, RT-PCR) PMID:20412781; (TS05, RT-PCR) PMID:20412781
- Mybl2 (Myb proto-oncogene like 2): (TS04, RT-PCR) PMID:20412781; (TS05, RT-PCR) PMID:20412781
- Myc: (TS05, RT-PCR) PMID:20412781; (TS04, RT-PCR) PMID:20412781; 1 more
- Mycl: (TS05, RT-PCR) PMID:20412781; (TS04, RT-PCR) PMID:20412781
- Mycn (Mycn proto-oncogene, bHLH transcription factor): (TS04, RT-PCR) PMID:20412781; (TS05, RT-PCR) PMID:20412781
- Mynn: (TS05, RT-PCR) PMID:20412781; (TS04, RT-PCR) PMID:20412781
- Myod1: (TS04, RT-PCR) PMID:20412781
- n-R5-8s1: (TS04, RT-PCR) PMID:35554497
- n-R5s28: (TS04, RT-PCR) PMID:35554497
- Nanog: (TS04, RT-PCR) PMID:38593904; (TS04, RT-PCR) PMID:19022741; 5 more
- Nanos1: (TS04, RT-PCR) PMID:12834871
- Nans: (TS04, RT-PCR) PMID:16930510
- Ncoa1: (TS05, RT-PCR) PMID:20412781; (TS04, RT-PCR) PMID:20412781; 1 more
- Ncoa2: (TS04, RT-PCR) PMID:20412781; (TS04, RT-PCR) PMID:19539053; 1 more
- Ncoa3: (TS05, RT-PCR) PMID:20412781; (TS04, RT-PCR) PMID:20412781
- Ncoa6: (TS04, RT-PCR) PMID:22982455
- Ncor1: (TS04, RT-PCR) PMID:20412781; (TS05, RT-PCR) PMID:20412781
- Nde1: (TS04, RT-PCR) PMID:12950100
- Ndel1: (TS04, RT-PCR) PMID:12950100
- Ndrg1: (TS04, RT-PCR) PMID:30482269
- Ndrg4: (TS04, RT-PCR) PMID:16964442
- Ndufa10: (TS04, RT-PCR) PMID:16998848
- Ndufa13: (TS04, western) PMID:25561158; (TS04, RT-PCR) PMID:25561158
- Ndufa2 (NADH:ubiquinone oxidoreductase subunit A2): (TS04, RT-PCR) PMID:27869233; (TS04, RT-PCR) PMID:16930510
- Ndufb4: (TS04, RT-PCR) PMID:16930510
- Ndufs2: (TS04, RT-PCR) PMID:16998848
- Ndufs4: (TS04, RT-PCR) PMID:16998848
- Necab1 (N-terminal EF-hand calcium binding protein 1): (TS04, RT-PCR) PMID:27869233
- Neurog3: (TS05, RT-PCR) PMID:20412781; (TS04, RT-PCR) PMID:20412781
- Nfat5: (TS05, RT-PCR) PMID:20412781; (TS04, RT-PCR) PMID:20412781
- Nfatc1: (TS05, RT-PCR) PMID:20412781
- Nfe2l1: (TS04, RT-PCR) PMID:20412781; (TS05, RT-PCR) PMID:20412781
- Nfe2l2: (TS04, RT-PCR) PMID:20412781; (TS05, RT-PCR) PMID:20412781
- Nfib: (TS04, RT-PCR) PMID:20412781; (TS05, RT-PCR) PMID:20412781
- Nfil3: (TS04, RT-PCR) PMID:20412781; (TS05, RT-PCR) PMID:20412781
- Nfkb1: (TS05, RT-PCR) PMID:20412781; (TS04, RT-PCR) PMID:20412781
- Nfkb2: (TS04, RT-PCR) PMID:20412781; (TS05, RT-PCR) PMID:20412781
- Nfkbia: (TS05, RT-PCR) PMID:20412781; (TS04, RT-PCR) PMID:20412781
- Nfkbiz (nuclear factor of kappa light polypeptide gene enhancer in B cells inhibitor, zeta): (TS05, RT-PCR) PMID:20412781; (TS04, RT-PCR) PMID:20412781
- Nfya: (TS05, RT-PCR) PMID:20412781; (TS04, RT-PCR) PMID:20412781
- Nfyb: (TS05, RT-PCR) PMID:20412781; (TS04, RT-PCR) PMID:20412781
- Nfyc: (TS05, RT-PCR) PMID:20412781; (TS04, RT-PCR) PMID:20412781
- Nlrp14: (TS04, RT-PCR) PMID:17015433
- Nlrp2: (TS04, immunohistochemistry) PMID:22295082; (TS04, western) PMID:22295082; 1 more
- Nlrp4e (NLR family, pyrin domain containing 4E): (TS04, RT-PCR) PMID:23708922
- Nlrp4f: (TS04, RT-PCR) PMID:17015433; (TS05, western) PMID:31575650; 1 more
- Nlrp4g: (TS04, immunohistochemistry) PMID:25384339; (TS04, western) PMID:23751860
- Nlrp5: (TS04, RT-PCR) PMID:17015433
- Nlrp9b: (TS04, western) PMID:26411641
- Nmt1: (TS04, RT-PCR) PMID:15753093
- Nmt2: (TS04, RT-PCR) PMID:15753093
- Nop2: (TS04, RT-PCR) PMID:26632338
- Notch1: (TS04, RT-PCR) PMID:32507875; (TS04, RT-PCR) PMID:15465494
- Notch2 (notch 2): (TS04, RT-PCR) PMID:15465494
- Notch4: (TS04, RT-PCR) PMID:15465494
- Npas2: (TS04, RT-PCR) PMID:20412781; (TS05, RT-PCR) PMID:20412781
- Npm1 (nucleophosmin 1): (TS04, immunohistochemistry) PMID:20858271
- Npm2: (TS05, western) PMID:17044029
- Nr0b1: (TS05, RT-PCR) PMID:20412781
- Nr1d1: (TS04, RT-PCR) PMID:20412781; (TS05, RT-PCR) PMID:20412781
- Nr1d2: (TS05, RT-PCR) PMID:20412781; (TS04, RT-PCR) PMID:20412781
- Nr1h2: (TS04, RT-PCR) PMID:20412781
- Nr1h3: (TS04, RT-PCR) PMID:20412781
- Nr2c1: (TS04, RT-PCR) PMID:20412781; (TS05, RT-PCR) PMID:20412781
- Nr2f2: (TS04, RT-PCR) PMID:20412781; (TS05, RT-PCR) PMID:20412781
- Nr3c1: (TS04, RT-PCR) PMID:20412781; (TS05, RT-PCR) PMID:20412781
- Nr5a2: (TS04, RT-PCR) PMID:38386558; (TS04, RT-PCR) PMID:20412781; 1 more
- Nr6a1 (nuclear receptor subfamily 6, group A, member 1): (TS05, RT-PCR) PMID:20412781; (TS04, RT-PCR) PMID:20412781
- Nrap: (TS05, RT-PCR) PMID:20412781; (TS04, RT-PCR) PMID:20412781
- Nrf1: (TS04, RT-PCR) PMID:15895466
- Nufip1: (TS04, RT-PCR) PMID:20412781; (TS05, RT-PCR) PMID:20412781
- Nup42: (TS05, RT-PCR) PMID:20412781; (TS04, RT-PCR) PMID:20412781
- Nup88: (TS04, RT-PCR) PMID:7545925
- Obox1: (TS04, RT-PCR) PMID:20412781; (TS05, RT-PCR) PMID:20412781
- Obox3: (TS05, RT-PCR) PMID:20412781; (TS04, RT-PCR) PMID:20412781
- Obox6: (TS04, RT-PCR) PMID:17676645
- Ociad1: (TS04, RT-PCR) PMID:37669129
- Odf2: (TS04, RT-PCR) PMID:17078042
- Olig1: (TS04, RT-PCR) PMID:20412781; (TS05, RT-PCR) PMID:20412781
- Onecut1: (TS04, RT-PCR) PMID:20412781
- Onecut2: (TS04, RT-PCR) PMID:20412781; (TS05, RT-PCR) PMID:20412781
- Opa1: (TS04, RT-PCR) PMID:36167966; (TS04, western) PMID:36167966; 1 more
- Oprd1: (TS04, RT-PCR) PMID:24855103
- Oprk1: (TS04, RT-PCR) PMID:24855103
- Oprm1: (TS04, RT-PCR) PMID:24855103
- Orc6: (TS04, RT-PCR)
- Osr1: (TS05, RT-PCR) PMID:20412781
- Otx1: (TS04, RT-PCR) PMID:20412781
- Otx2: (TS05, RT-PCR) PMID:20412781; (TS04, RT-PCR) PMID:20412781
- Ovol1: (TS04, RT-PCR) PMID:20412781; (TS05, RT-PCR) PMID:20412781
- Ovol2: (TS04, RT-PCR) PMID:20412781; (TS05, RT-PCR) PMID:20412781
- P2rx3: (TS04, RT-PCR) PMID:16998848
- Pabpc1: (TS05, northern) PMID:9883581; (TS04, RT-PCR) PMID:15630085
- Paf1: (TS04, RT-PCR) PMID:20412781; (TS05, RT-PCR) PMID:20412781
- Pafah1b1: (TS04, western) PMID:12950100; (TS04, RT-PCR) PMID:12950100
- Pals1: (TS04, RT-PCR) PMID:29155075
- Pard6b: (TS04, RT-PCR) PMID:16998848
- Pard6g: (TS04, RT-PCR) PMID:16998848
- Parp12: (TS04, RT-PCR) PMID:20412781; (TS05, RT-PCR) PMID:20412781
- Patj: (TS04, RT-PCR) PMID:29155075
- Patz1: (TS05, RT-PCR) PMID:20412781; (TS04, RT-PCR) PMID:20412781
- Pax6: (TS04, RT-PCR) PMID:20412781
- Pbrm1: (TS04, RT-PCR) PMID:27869233; (TS04, RT-PCR) PMID:20412781; 1 more
- Pbx2: (TS05, RT-PCR) PMID:20412781; (TS04, RT-PCR) PMID:20412781
- Pbx3: (TS05, RT-PCR) PMID:20412781; (TS04, RT-PCR) PMID:20412781
- Pbx4 (pre B cell leukemia homeobox 4): (TS04, RT-PCR) PMID:20412781
- Pcsk1: (TS04, RT-PCR) PMID:16163737; (TS04, western) PMID:16163737
- Pcsk1n: (TS04, RT-PCR) PMID:16163737
- Pcsk4: (TS04, RT-PCR) PMID:16163737
- Pcsk5: (TS04, RT-PCR) PMID:16163737
- Pcsk6: (TS04, RT-PCR) PMID:16163737
- Pcsk7: (TS04, RT-PCR) PMID:16163737
- Pdcd4: (TS04, northern) PMID:9771644
- Pdgfra: (TS06, RT-PCR) PMID:18725515; (TS04, RT-PCR) PMID:18725515
- Pdlim1: (TS05, RT-PCR) PMID:20412781; (TS04, RT-PCR) PMID:20412781
- Pdlim5: (TS05, RT-PCR) PMID:20412781; (TS04, RT-PCR) PMID:20412781
- Pdpk1: (TS04, western) PMID:33052068
- Pds5b: (TS05, RT-PCR) PMID:20412781; (TS04, RT-PCR) PMID:20412781
- Peg3: (TS05, RT-PCR) PMID:20412781; (TS04, RT-PCR) PMID:20412781
- Pemt: (TS04, RT-PCR) PMID:27869233
- Per3: (TS05, RT-PCR) PMID:20412781; (TS04, RT-PCR) PMID:20412781
- Phc1: (TS04, RT-PCR) PMID:20412781; (TS05, RT-PCR) PMID:20412781
- Phf1: (TS04, RT-PCR) PMID:20412781; (TS05, RT-PCR) PMID:20412781
- Phf10: (TS05, RT-PCR) PMID:20412781; (TS04, RT-PCR) PMID:20412781
- Phf13 (PHD finger protein 13): (TS04, RT-PCR) PMID:20412781; (TS05, RT-PCR) PMID:20412781
- Phf14: (TS04, RT-PCR) PMID:20412781; (TS05, RT-PCR) PMID:20412781
- Phf19: (TS04, RT-PCR) PMID:20412781; (TS05, RT-PCR) PMID:20412781
- Phf2: (TS05, RT-PCR) PMID:20412781; (TS04, RT-PCR) PMID:20412781
- Phf20: (TS05, RT-PCR) PMID:20412781; (TS04, RT-PCR) PMID:20412781
- Phf20l1: (TS05, RT-PCR) PMID:20412781; (TS04, RT-PCR) PMID:20412781
- Phf21a: (TS05, RT-PCR) PMID:20412781; (TS04, RT-PCR) PMID:20412781
- Phf23: (TS05, RT-PCR) PMID:20412781; (TS04, RT-PCR) PMID:20412781
- Phf6: (TS04, RT-PCR) PMID:27869233
- Phf8: (TS04, RT-PCR) PMID:20412781; (TS05, RT-PCR) PMID:20412781
- Phtf1: (TS04, RT-PCR) PMID:20412781; (TS05, RT-PCR) PMID:20412781
- Pias1: (TS05, RT-PCR) PMID:20412781; (TS04, RT-PCR) PMID:20412781
- Pias2: (TS05, RT-PCR) PMID:20412781; (TS04, RT-PCR) PMID:20412781
- Pias3: (TS05, RT-PCR) PMID:20412781; (TS04, RT-PCR) PMID:20412781
- Pias4: (TS04, RT-PCR) PMID:20412781; (TS05, RT-PCR) PMID:20412781
- Pitrm1 (pitrilysin metallepetidase 1): (TS05, RT-PCR) PMID:15919778; (TS04, RT-PCR) PMID:15919778
- Pknox1: (TS04, RT-PCR) PMID:20412781; (TS05, RT-PCR) PMID:20412781
- Pknox2 (Pbx/knotted 1 homeobox 2): (TS06, northern) PMID:12412021
- Pla2g4c: (TS05, western) PMID:15950603
- Plagl2: (TS04, RT-PCR) PMID:20412781; (TS05, RT-PCR) PMID:20412781
- Plaur: (TS04, RT-PCR) PMID:7743917
- Plcg1: (TS04, RT-PCR) PMID:20412781; (TS05, RT-PCR) PMID:20412781
- Plk1: (TS04, RT-PCR) PMID:18794363
- Plpp4: (TS04, RT-PCR) PMID:27869233
- Plxna1: (TS05, RT-PCR) PMID:20412781; (TS04, RT-PCR) PMID:20412781
- Plxna3: (TS04, RT-PCR) PMID:20412781
- Plxnc1: (TS04, RT-PCR) PMID:20412781
- Pml: (TS04, RT-PCR) PMID:20412781; (TS05, RT-PCR) PMID:20412781
- Pms1: (TS05, RT-PCR) PMID:20412781; (TS04, RT-PCR) PMID:20412781
- Pmvk: (TS04, RT-PCR) PMID:16998848
- Pnldc1: (TS04, RT-PCR) PMID:27869233
- Pogz: (TS04, RT-PCR) PMID:20412781; (TS05, RT-PCR) PMID:20412781
- Pold2: (TS04, RT-PCR) PMID:36528861
- Pole3: (TS04, RT-PCR) PMID:20412781; (TS05, RT-PCR) PMID:20412781
- Pole4: (TS04, RT-PCR) PMID:20412781; (TS05, RT-PCR) PMID:20412781
- Polg: (TS04, RT-PCR) PMID:15895466
- Polg2: (TS04, RT-PCR) PMID:15895466
- Polr1a: (TS04, RT-PCR)
- Polr1d: (TS04, RT-PCR) PMID:33022126
- Polr1h: (TS05, RT-PCR) PMID:20412781; (TS04, RT-PCR) PMID:20412781
- Polr2f: (TS04, RT-PCR) PMID:37669129
- Polr3k: (TS04, RT-PCR) PMID:20412781; (TS05, RT-PCR) PMID:20412781
- Polrmt: (TS04, RT-PCR) PMID:15895466
- Pomt1: (TS04, RT-PCR) PMID:24297939
- Pomt2: (TS04, RT-PCR) PMID:24297939
- Por: (TS04, RT-PCR) PMID:9052933
- Pou2f1: (TS05, RT-PCR) PMID:20412781; (TS04, RT-PCR) PMID:20412781
- Pou2f3: (TS04, RT-PCR) PMID:20412781; (TS05, RT-PCR) PMID:20412781
- Pou3f1 (POU domain, class 3, transcription factor 1): (TS04, RT-PCR) PMID:20412781; (TS05, RT-PCR) PMID:20412781
- Pou5f1 (POU domain, class 5, transcription factor 1): (TS04, immunohistochemistry) PMID:20858271; (TS04, RT-PCR) PMID:12466296; 23 more
- Ppan (peter pan homolog): (TS04, RT-PCR) PMID:35554497
- Ppara: (TS04, RT-PCR) PMID:22982455
- Ppard (peroxisome proliferator activator receptor delta): (TS04, RT-PCR) PMID:22982455; (TS04, RT-PCR) PMID:20412781; 1 more
- Pparg: (TS04, RT-PCR) PMID:18330590; (TS04, RT-PCR) PMID:22982455
- Ppia: (TS04, RT-PCR) PMID:37669129; (TS04, RT-PCR) PMID:20644252
- Ppp1r10: (TS05, RT-PCR) PMID:20412781; (TS04, RT-PCR) PMID:20412781
- Pprc1: (TS04, RT-PCR) PMID:22411706
- Prdm1: (TS04, RT-PCR) PMID:20412781; (TS05, RT-PCR) PMID:20412781
- Prdm4 (PR domain containing 4): (TS05, RT-PCR) PMID:20412781; (TS04, RT-PCR) PMID:20412781
- Prdx2: (TS04, immunohistochemistry) PMID:19899112
- Prickle3: (TS05, RT-PCR) PMID:20412781
- Prim1: (TS04, RT-PCR)
- Prkca: (TS04, western) PMID:10882525
- Prkcd: (TS04, western) PMID:10882525
- Prkcg: (TS04, RT-PCR) PMID:10882525; (TS04, western) PMID:10882525
- Prkci: (TS04, western) PMID:10882525; (TS04, RT-PCR) PMID:10882525
- Prkcz: (TS04, western) PMID:10882525; (TS04, RT-PCR) PMID:10882525
- Prkd1: (TS04, western) PMID:10882525
- Prpf4b: (TS04, RT-PCR)
- Prr14: (TS04, RT-PCR) PMID:20412781; (TS05, RT-PCR) PMID:20412781
- Prr3: (TS04, RT-PCR) PMID:20412781; (TS05, RT-PCR) PMID:20412781
- Prrx1: (TS05, RT-PCR) PMID:20412781; (TS04, RT-PCR) PMID:20412781
- Prss23: (TS05, RT-PCR) PMID:15919778; (TS04, RT-PCR) PMID:15919778
- Prss28: (TS04, RT-PCR) PMID:11425330
- Prtn3 (proteinase 3): (TS04, RT-PCR) PMID:15919778; (TS05, RT-PCR) PMID:15919778
- Psap: (TS04, RT-PCR) PMID:30026265
- Psmc4 (proteasome (prosome, macropain) 26S subunit, ATPase, 4): (TS04, RT-PCR) PMID:15237213; (TS04, RT-PCR) PMID:15919778; 1 more
- Ptges: (TS04, RT-PCR) PMID:12080039
- Pthlh: (TS04, RT-PCR) PMID:22808183
- Ptpn18: (TS04, RT-PCR) PMID:27869233
- Ptprv: (TS06, RT-PCR) PMID:8951793; (TS04, RT-PCR) PMID:8843390; 1 more
- Pxn: (TS05, RT-PCR) PMID:20412781; (TS04, RT-PCR) PMID:20412781
- Qa2: (TS04, RT-PCR) PMID:9764360
- Rab11a: (TS04, RT-PCR)
- Rab13: (TS04, RT-PCR) PMID:11025210; (TS05, RT-PCR) PMID:11025210; 1 more
- Rab23: (TS04, RT-PCR) PMID:19539053
- Rac1 (Rac family small GTPase 1): (TS05, RT-PCR) PMID:14516655
- Raf1: (TS04, RT-PCR) PMID:15305288
- Rag1 (recombination activating 1): (TS04, RT-PCR) PMID:8934654
- Ranbp2: (TS04, RT-PCR)
- Rap1a: (TS04, RT-PCR) PMID:7545925
- Rara: (TS05, RT-PCR) PMID:20412781; (TS04, RT-PCR) PMID:20412781
- Rb1 (RB transcriptional corepressor 1): (TS04, western) PMID:21519154; (TS04, RT-PCR) PMID:21519154
- Rb1cc1: (TS04, RT-PCR) PMID:37669129
- Rbak: (TS05, RT-PCR) PMID:20412781; (TS04, RT-PCR) PMID:20412781
- Rbbp4: (TS04, RT-PCR) PMID:32285100; (TS04, RT-PCR) PMID:25788661
- Rbbp7: (TS04, RT-PCR) PMID:24317350; (TS04, western) PMID:24317350
- Rbm10: (TS05, RT-PCR) PMID:20412781; (TS04, RT-PCR) PMID:20412781
- Rbm26: (TS04, RT-PCR) PMID:20412781; (TS05, RT-PCR) PMID:20412781
- Rbm38: (TS04, RT-PCR) PMID:16930510
- Rbpj: (TS05, RT-PCR) PMID:20412781; (TS04, RT-PCR) PMID:15465494; 1 more
- Rcor2: (TS04, RT-PCR) PMID:20412781; (TS05, RT-PCR) PMID:20412781
- Reep5 (receptor accessory protein 5): (TS04, RT-PCR) PMID:16964442
- Rela (Rela proto-oncogene, NFKB subunit): (TS05, RT-PCR) PMID:20412781; (TS04, RT-PCR) PMID:20412781
- Rest: (TS05, RT-PCR) PMID:20412781; (TS04, RT-PCR) PMID:20412781
- Ret: (TS04, RT-PCR) PMID:19580811
- Rfx1: (TS05, RT-PCR) PMID:20412781; (TS04, RT-PCR) PMID:20412781
- Rfx2: (TS05, RT-PCR) PMID:20412781; (TS04, RT-PCR) PMID:20412781
- Rfx5: (TS04, RT-PCR) PMID:20412781
- Rgs10: (TS04, RT-PCR) PMID:16964442
- Rhbdf1: (TS04, RT-PCR) PMID:7589805
- Rhd: (TS04, RT-PCR) PMID:16964442
- Rhobtb3: (TS04, RT-PCR) PMID:20412781
- Rhox4b (reproductive homeobox 4B): (TS04, RT-PCR) PMID:14648851
- Rhox5: (TS05, RT-PCR) PMID:20412781; (TS04, RT-PCR) PMID:20185572; 1 more
- Rictor: (TS04, western) PMID:33052068
- Rif1: (TS04, RT-PCR) PMID:20412781; (TS05, RT-PCR) PMID:20412781
- Rmrp: (TS04, RT-PCR) PMID:15895466
- Rn18s: (TS04, RT-PCR) PMID:35554497
- Rnf114: (TS04, RT-PCR) PMID:20412781; (TS05, RT-PCR) PMID:20412781
- Rnf145: (TS04, RT-PCR) PMID:16964442
- Rnf20: (TS04, RT-PCR) PMID:25740253
- Rnf24: (TS04, RT-PCR) PMID:19539053
- Rnu2-10: (TS04, RT-PCR) PMID:17544522
- Rogdi: (TS04, RT-PCR) PMID:20412781; (TS05, RT-PCR) PMID:20412781
- Ror2: (TS04, RT-PCR) PMID:18351675
- Rora: (TS04, RT-PCR) PMID:20412781
- Rpl19: (TS04, RT-PCR) PMID:10426580
- Rpl3: (TS04, RT-PCR) PMID:16930510
- Rpl31: (TS04, RT-PCR) PMID:16930510

Structure: blastocyst-stage conceptus
Identifier: EMAPA:36046
Parent terms: is a early conceptus
Child terms with annotated genes: second polar body (15); blastocyst (1798)
